CCND2 (Homo sapiens): relations recorded in curated interaction databases

CCND2 interacts with ABCB5 (BioGRID) [PMID 28205554]; ABL1 (BioGRID) [PMID 7828850]; ACTB (BioGRID) [PMID 27371349]; ACTBL2 (BioGRID) [PMID 27371349]; ADRB2 (IntAct/BioGRID) [PMID 28298427]; AKAP8 (BioGRID/HPRD) [PMID 14641107]; AKT1 (BioGRID) [PMID 28205554]; AMBRA1 (BioGRID) [PMID 33854239]; API5 (BioGRID) [PMID 27371349]; ARAF (BioGRID) [PMID 28205554]; ARNT (BioGRID) [PMID 28205554]; ATF2 (BIND) [PMID 15546613]; ATP5F1B (BioGRID) [PMID 27371349]; AURKA (BioGRID) [PMID 28205554]; BCL6 (BIND) [PMID 15531890]; BECN1 (BioGRID) [PMID 28205554]; CALM1 (BioGRID) [PMID 22323446]; CALM2 (BioGRID) [PMID 22323446]; CALM3 (BioGRID) [PMID 22323446]; CBLC (BioGRID) [PMID 28205554]; CBX3 (BioGRID) [PMID 27371349]; CCNE1 (BioGRID) [PMID 28205554]; CD44 (BioGRID) [PMID 28205554]; CDK1 (BioGRID) [PMID 33961781]; CDK2 (IntAct/BioGRID) [PMID 9178893, 9840943, 26186194, 28514442, 33854235, 33961781].
CCND2 interacts with CDK4 (BIND/IntAct/DIP/BioGRID/HPRD) [PMID 7739547, 9178893, 9325318, 10022865, 10477583, 11291051 and 15 more]; CDK5 (IntAct/BioGRID/HPRD) [PMID 9422379, 23455922, 23602568, 25416956, 26186194, 26871637 and 5 more]; CDK6 (IntAct/BioGRID) [PMID 9178893, 10022865, 10477583, 11360184, 23602568, 28205554 and 2 more]; CDK7 (BioGRID) [PMID 17873913]; CDKN1A (IntAct/BioGRID/HPRD) [PMID 8756624, 9823309, 10022865, 11971966, 15169570, 16189514 and 11 more]; CDKN1B (IntAct/BioGRID/HPRD) [PMID 10022865, 16189514, 25910212, 26186194, 28514442, 33961781]; CDKN1C (IntAct/BioGRID) [PMID 26186194, 28514442, 33961781]; CDKN2A (BioGRID) [PMID 11900540, 15065884, 28205554]; CDKN2B (BioGRID) [PMID 28205554]; CDKN2C (BioGRID) [PMID 28205554]; CDKN2D (HPRD) [PMID 7739547]; CLIC1 (BioGRID) [PMID 27371349]; COPE (BioGRID) [PMID 27371349]; CREBBP (BIND) [PMID 15616580]; CSE1L (BioGRID) [PMID 27371349]; DCTN2 (BioGRID) [PMID 27371349]; DMP1 (BioGRID) [PMID 9488476]; DMTF1 (HPRD) [PMID 8887674]; DNAJA1 (BioGRID) [PMID 27371349]; DTNBP1 (BioGRID) [PMID 27130439]; DYNLT1 (BioGRID) [PMID 27371349]; E2F1 (BIND) [PMID 11799066, 11799067]; E2F4 (BIND) [PMID 11799066, 11799067, 15525513, 15782160]; EIF3B (BioGRID) [PMID 27371349]; EIF3F (BioGRID) [PMID 27371349].
CCND2 interacts with EIF3I (BioGRID) [PMID 27371349]; EIF5A (BioGRID) [PMID 27371349]; EIF6 (BioGRID) [PMID 27371349]; ELP3 (BIND) [PMID 15616580]; EPHA2 (BioGRID) [PMID 28205554]; ERBB2 (BioGRID) [PMID 28205554]; ETF1 (BioGRID) [PMID 27371349]; FBXL2 (BioGRID) [PMID 22323446]; FGFR4 (BioGRID) [PMID 28205554]; FLII (BioGRID) [PMID 27371349]; FOXO3 (BIND) [PMID 15084260]; FZR1 (BioGRID) [PMID 28205554]; GET3 (BioGRID) [PMID 27371349]; GLIS2 (BioGRID) [PMID 28205554]; GRM1 (BioGRID) [PMID 28205554]; GSN (BioGRID) [PMID 27371349]; H1-1 (BioGRID) [PMID 9178893, 9885575]; H2AC4 (BioGRID) [PMID 27371349]; H2AC8 (BioGRID) [PMID 27371349]; H2AZ2 (BioGRID) [PMID 27371349]; H3-3A (BIND) [PMID 15616580]; H3-3B (BIND) [PMID 15616580]; H3-4 (BIND) [PMID 16025112]; H4C1 (BIND) [PMID 15616580]; H4C11 (BIND) [PMID 15616580].
CCND2 interacts with H4C12 (BIND) [PMID 15616580]; H4C13 (BIND) [PMID 15616580]; H4C14 (BIND) [PMID 15616580]; H4C15 (BIND) [PMID 15616580]; H4C16 (BIND) [PMID 15616580]; H4C2 (BIND) [PMID 15616580]; H4C3 (BIND) [PMID 15616580]; H4C4 (BIND) [PMID 15616580]; H4C5 (BIND) [PMID 15616580]; H4C6 (BIND) [PMID 15616580]; H4C8 (BIND) [PMID 15616580]; H4C9 (BIND) [PMID 15616580]; HGF (BioGRID) [PMID 28205554]; HIF1A (BioGRID) [PMID 28205554]; HOXA3 (BioGRID) [PMID 27371349]; HSCB (IntAct/BioGRID) [PMID 28380382]; HSPA1L (BioGRID) [PMID 27371349]; HSPB1 (BioGRID) [PMID 27371349]; JUN (BIND) [PMID 15546613]; KAT2A (BioGRID) [PMID 28205554]; KDELR2 (BioGRID) [PMID 28205554]; KMT2A (BIND) [PMID 15960974]; LATS2 (BioGRID) [PMID 28205554]; LSM5 (BioGRID) [PMID 27371349]; MAP2K3 (BioGRID) [PMID 28205554].
CCND2 interacts with MAP2K5 (BioGRID) [PMID 28205554]; MAP2K6 (BioGRID) [PMID 28205554]; MAP3K5 (BioGRID) [PMID 28205554]; MAPK14 (BioGRID) [PMID 28205554]; MET (BioGRID) [PMID 28205554]; MKRN2 (BioGRID) [PMID 32460013]; MYC (BIND) [PMID 12857727]; MYL9 (BioGRID) [PMID 27371349]; NCOR1 (BIND) [PMID 15531890]; NCOR2 (BIND) [PMID 15531890]; NF2 (BioGRID) [PMID 28205554]; NPDC1 (BioGRID/HPRD) [PMID 11042687]; NPEPPS (BioGRID) [PMID 27371349]; NUDCD1 (BioGRID) [PMID 27371349]; PCGF2 (IntAct/BioGRID) [PMID 16182291]; PCNA (BioGRID) [PMID 33961781]; PDGFRA (BioGRID) [PMID 28205554]; PEX5 (BioGRID) [PMID 33961781]; PFDN2 (BioGRID) [PMID 27371349]; PFDN5 (BioGRID) [PMID 27371349]; PIK3CA (BioGRID) [PMID 28205554]; PITX1 (BIND) [PMID 15960973]; PLEC (BioGRID) [PMID 27371349]; PLOD3 (BioGRID) [PMID 27371349]; POLR3F (HPRD) [PMID 16182291].
CCND2 interacts with PPP1R9B (BioGRID) [PMID 33961781]; PPP2CA (BioGRID) [PMID 27371349]; PRKN (BioGRID) [PMID 24793136]; PSMA3 (BioGRID) [PMID 27371349]; PSMB6 (BioGRID) [PMID 27371349]; PSMC1 (BioGRID) [PMID 27371349]; PSMC2 (BioGRID) [PMID 27371349]; PSMC3 (BioGRID) [PMID 27371349]; PSMC4 (BioGRID) [PMID 27371349]; PSMC5 (BioGRID) [PMID 27371349]; PSMD10 (BioGRID) [PMID 11900540]; PSMD12 (BioGRID) [PMID 27371349]; PSMD3 (BioGRID) [PMID 27371349]; PSMD5 (BioGRID) [PMID 27371349]; PSME2 (BioGRID) [PMID 27371349]; PTEN (BioGRID) [PMID 28205554]; RAF1 (BioGRID) [PMID 28205554]; RASSF1 (BioGRID) [PMID 28205554]; RB1 (BioGRID/HPRD) [PMID 9003781, 9178893, 9823309, 9885575, 10049762]; RBL2 (BIND/IntAct/BioGRID) [PMID 15525513, 26186194, 28514442, 33961781]; RBX1 (BioGRID) [PMID 11311237]; RELA (BioGRID) [PMID 28205554]; RPA1 (BioGRID) [PMID 27371349]; RPA3 (BioGRID) [PMID 27371349]; RPSA (BioGRID) [PMID 27371349].
CCND2 interacts with RUNX1 (HPRD) [PMID 16287839]; S100A6 (BioGRID) [PMID 27371349]; SEPTIN7 (BioGRID) [PMID 27371349]; SERTAD1 (BioGRID/HPRD) [PMID 15065884]; SGTA (BioGRID) [PMID 27371349]; SKP2 (BioGRID) [PMID 34425107]; SMARCA4 (BIND) [PMID 15616580]; SMARCA5 (BIND) [PMID 15616580]; SNRPD3 (BioGRID) [PMID 27371349]; SP1 (BIND) [PMID 15550242]; SPECC1L (BioGRID) [PMID 33961781]; SSRP1 (BIND) [PMID 15616580]; ST13 (BioGRID) [PMID 27371349]; ST13P4 (BioGRID) [PMID 27371349]; STAT5A (BIND) [PMID 15735688]; STK11 (BioGRID) [PMID 28205554]; STRAP (BioGRID) [PMID 27371349]; TEAD2 (BioGRID) [PMID 28205554]; TERT (BioGRID) [PMID 28205554]; TEX11 (BioGRID) [PMID 30217970]; TLN2 (BioGRID) [PMID 27371349]; TMOD3 (BioGRID) [PMID 27371349]; TNFRSF1A (BioGRID) [PMID 28205554]; TP53 (BIND) [PMID 15735750, 15897882, 16009130]; TRIM28 (BioGRID) [PMID 27371349].
CCND2 interacts with TRIM67 (BioGRID) [PMID 36215168]; TSC1 (BioGRID) [PMID 28205554]; TSC2 (BioGRID) [PMID 16357142]; TTYH2 (BioGRID) [PMID 28205554]; TUBA1B (BioGRID) [PMID 27371349]; TUBA8 (BioGRID) [PMID 27371349]; TUBB4B (BioGRID) [PMID 27371349]; TUBB6 (BioGRID) [PMID 27371349]; UBA1 (BioGRID) [PMID 27371349]; UBA3 (BioGRID) [PMID 27371349]; ZPR1 (BioGRID) [PMID 27371349].
CCND2 is in a complex with CDK4 (IntAct/CORUM) [PMID 7739547, 9447971, 14681455, 15065884]; CDK6 (CORUM) [PMID 9447971]; CDKN2A (CORUM) [PMID 7739547]; SERTAD1 (CORUM) [PMID 15065884].